Organism: Xenopus laevis
Source: Gene Ontology annotations
Aspect: biological process
Evidence codes: IEA electronic annotation

Genes annotated directly: acts upstream of or within, IEA (9):
- htr7l.S (5-hydroxytryptamine (serotonin) receptor 7, adenylate cyclase-coupled like S homeolog)
- noct.S (nocturnin S homeolog)
- htr7.L (5-hydroxytryptamine (serotonin) receptor 7, adenylate cyclase-coupled.L)
- noct.L (nocturnin L homeolog)
- htr7l.L (5-hydroxytryptamine (serotonin) receptor 7, adenylate cyclase-coupled like L homeolog)
- bmal1.S (basic helix-loop-helix ARNT like 1 S homeolog)
- nfil3.S (nuclear factor, interleukin 3 regulated S homeolog)
- bmal1.L (basic helix-loop-helix ARNT like 1 L homeolog)
- nfil3.L (nuclear factor, interleukin 3 regulated L homeolog)

Further genes annotated to more specific terms (12):
clock.L clock.S egr1.L egr1.S hcrtr2.L hcrtr2.S hdac3.S nampt.L nampt.S npas2.L prmt5.S top1.L

GO term: circadian rhythm
Any biological process in an organism that recurs with a regularity of approximately 24 hours.
Identifier: GO:0007623
Synonyms: circadian process
Parent terms: is a rhythmic process
Child terms with annotated genes: circadian regulation of gene expression (10); circadian behavior (2)
